Organism: Homo sapiens
Source: Harmonizome dataset HMDB Metabolites of Enzymes
Set type: metabolite
Association: protein-metabolite associations by manual literature curation
Measurement: association by literature curation

Genes (34):
APOA1, APOA4, APOA5, APOB, APOC3, APOE, CD36, CEL, CES1, CETP, CPT1A, CPT1B, CPT2, DGAT1, DGAT2, LIPA, LIPC, LIPE, LIPF, LIPG, LPL, MGLL, MOGAT1, MOGAT2, MOGAT3,
MTTP, P4HB, PLB1, PNLIP, PNLIPRP1, PNLIPRP2, PNPLA3, PNPLA4, SLC27A1

Set: TG(20:4(5Z,8Z,11Z,14Z)/22:2(13Z,16Z)/22:4(7Z,10Z,13Z,16Z))
Link: http://www.hmdb.ca/metabolites/HMDB54234
